Organism: Drosophila melanogaster
Source: Alliance of Genome Resources disease annotations
Further genes annotated only to more specific terms: 928
Evidence codes: IEA electronic annotation

Associated genes (16):
- 5-HT2B (5-hydroxytryptamine (serotonin) receptor 2B): implicated via orthology, IEA based on HTR2A (Hsa), Htr2a (Rno)
- CG15365 (uncharacterized protein): implicated via orthology, IEA based on Lzts2 (Mmu)
- Col4a1 (Collagen type IV alpha 1): implicated via orthology, IEA based on COL4A4 (Hsa)
- Dop1R2 (Dopamine 1-like receptor 2): implicated via orthology, IEA based on Adra1a (Rno)
- dpp (decapentaplegic): implicated via orthology, IEA based on Bmp4 (Mmu)
- Drip (drip): implicated via orthology, IEA based on Aqp2 (Rno)
- Eglp1 (Entomoglyceroporin 1): implicated via orthology, IEA based on Aqp2 (Rno)
- Eglp2 (Entomoglyceroporin 2): implicated via orthology, IEA based on Aqp2 (Rno)
- Eglp3 (Entomoglyceroporin 3): implicated via orthology, IEA based on Aqp2 (Rno)
- Eglp4 (Entomoglyceroporin 4): implicated via orthology, IEA based on Aqp2 (Rno)
- kay (kayak): implicated via orthology, IEA based on Fos (Rno)
- Prip (prip): implicated via orthology, IEA based on Aqp2 (Rno)
- rl (rolled): marker via orthology, IEA based on Mapk1 (Rno)
- Ugt302K1 (UDP-glycosyltransferase family 302 member K1): implicated via orthology, IEA based on Ugt1a1 (Rno)
- Ugt49B1 (UDP-glycosyltransferase family 49 member B1): implicated via orthology, IEA based on Ugt1a1 (Rno)
- Ugt49B2 (UDP-glycosyltransferase family 49 member B2): implicated via orthology, IEA based on Ugt1a1 (Rno)

Disease: urinary system disease
A disease of anatomical entity that is located in kidney, ureter, bladder and urethra.
Identifier: DOID:18
Synonyms: ABNORMALITY OF THE URINARY SYSTEM; non-neoplastic urinary tract disease; urinary system disorder; urinary tract disease; urological disease; urological diseases
Parent terms: is a Urogenital Diseases
Child terms with annotated genes: urofacial syndrome (2); urolithiasis (33); urinary tract infection (5); congenital anomalies of kidney and urinary tract syndrome with or without hearing loss, abnormal ears, or developmental delay (2); ureteral disease (58); bladder disease (173); urinary system cancer (233); urinary tract obstruction (71); kidney disease (874); urinary system benign neoplasm (3); urethral disease (13); Urination Disorders (187)
